Organism: Dictyostelium discoideum
Source: Gene Ontology annotations
Aspect: cellular component
Evidence codes: IBA biological aspect of ancestor

Genes annotated directly (2):
- DDB_G0280119 (hypothetical protein): part of, IBA
- wdr5 (WD40 repeat-containing protein): part of, IBA

GO term: NSL complex
A histone acetyltransferase complex that catalyzes the acetylation of a histone H4 lysine residues at several positions. In human, it contains the catalytic subunit MOF, NSL1/KIAA1267, NSL2/KANSL2, NSL3/KANSL3, MCRS1, PHF20, OGT1, WDR5 and HCF1.
Identifier: GO:0044545
Synonyms: non-specific lethal complex
Parent terms: is a H4 histone acetyltransferase complex
